spondyloepiphyseal dysplasia congenita
Homo sapiens, GenCC gene-disease validity submissions

Identifier: MONDO:0008471

Genes (1):
- COL2A1 (collagen type II alpha 1 chain): strong (autosomal dominant, Labcorp Genetics (formerly Invitae)) PMID:8325895 PMID:11771668; supportive (autosomal dominant, Orphanet) PMID:26030151; definitive (autosomal dominant, G2P) PMID:1353665 PMID:2339128; definitive (autosomal recessive, G2P) PMID:2339128 PMID:2543071
